# ZBTB21 (zinc finger and BTB domain containing 21)

Organism: Homo sapiens
Source: ChEA3 tissue library, osteoblast
Content: genes co-expressed with the factor in samples of this tissue

Co-expressed genes (300):
MTMR9, UGDH, PURB, MAPK6, RBAK, SEC24B, SMURF1, SLAIN2, SEC24D, KIF1B, DNM1L, FHIP2A, MINDY2, GNG12, RC3H2, KLHL20, EXOC5, CAMSAP2, MTMR2, STX2, ZHX1, MYO1B, PAK2, PPP1R12A, CALU,
ZNF275, PRKACB, KRAS, SHOC2, MBTPS2, ZMYND11, PDLIM5, AP1G1, MTDH, ARCN1, AFF4, AZIN1, IREB2, PJA2, RAB6A, USP47, SACS, PAFAH1B1, ROCK1, MFAP3, UFL1, ARHGAP35, SLC30A9, BTBD7, ACTR2,
AMMECR1L, CTTNBP2NL, SYNJ2, AKT3, ZNF398, DPY19L1, SCYL2, NUDT11, VCL, SMC5, HOOK3, STAM2, ZNF155, C5orf24, AC108463.2, PDIK1L, NEMF, CLOCK, SSR1, FBXO30, KMT5B, LMBR1, CILK1, UBP1, TMEM181,
MTPN, USP16, KIF5B, IBTK, RIT1, CHSY1, WDFY1, FERMT2, ZNF41, DPY19L3, PHF20L1, CPEB2, MAN1A2, IPO8, ARPC5, ZBTB6, CDC73, NIPBL, ZNF146, MOB1B, WWP1, RAB14, ZDHHC21, LPP, MTMR6,
ANO6, EPRS1, AKAP11, TOMM70, INHBA, GLYAT, MAPK1, MBLAC2, HIVEP1, NPTN, SLK, MAP4K5, ARFIP1, RSPRY1, SLC37A3, WDR47, EDEM3, TRAF6, HIPK1, ANKRD13C, DHX29, UBR3, ARFGAP3, ADAMTS2, PTP4A1,
C2CD2, YWHAH, GTF2A1, RGPD3, FKTN, ZMPSTE24, MSRB3, USP7, AMMECR1, PLS3, SBDS, PRKG1, KLHL9, SELENOI, MMGT1, SPEN, LARP1B, PPP2R5E, POLR3B, SOS2, LPGAT1, OTUD4, VCAN, FOXJ2, CCDC6,
MBNL1, TMTC3, WDR41, ABHD13, NAP1L3, GOLT1B, SYNC, TASOR2, MAGI3, LEMD3, SGMS2, BBS7, PRKAA1, RDX, ASXL2, PDZD8, PRRC1, VKORC1L1, EPHA5, XYLT1, RABGEF1, KRT9, SSH1, ZNF507, PARVA,
SIRT1, ZNF542P, YAP1, LATS1, GNAQ, DDAH1, CMPK1, ENTPD5, USP38, MAP1B, OXSR1, ENAH, DNAJC3, TMX3, NTN4, UBR1, ELMOD2, GPR75, CCDC47, ARHGAP42, RIPK4, PBRM1, MAP9, XPNPEP1, ROCK2,
FAR1, UBE3A, CTNND1, TRIP11, MARCHF7, ACTA2, BAG5, TRAK1, GNPNAT1, MYOF, BACE1, ARMCX5, FZD7, SASH1, TMF1, FARP2, VN1R83P, UBE3C, SGPL1, GNB4, DICER1, LAMC1, TFCP2, PPIP5K2, CUL5,
PPP3CB, KLHL42, TAF2, ZNF25, GSK3B, PICALM, TPM4, CBLL1, MORC3, NAA25, CUL1, ZNF614, DPP8, OSTCP1, LYSMD3, DOCK7, SETD2, GALNT4, NHSL2, YWHAG, CCSER2, TMEM168, PGAM1P5, AADAT, FAM120A,
MINDY3, ACVR1, TAF5L, ATXN1, ZNF134, CAB39, OPA1, PITPNB, ZNF644, CALM1, TMEM117, UBLCP1, RNF19A, UPRT, FBXO11, USP13, ZFP69, USPL1, QSER1, RPS9P1, ATXN7, UBA5, VPS4B, TMED7, MED14,
ENDOD1, BCLAF1, SYPL1, ACTR3, URI1, CALD1, STK17A, PLCB1, TNKS2, SMAP1, PLEKHA8, LUZP1, RELCH, PALS1, CCNT2, TLN1, RAB18, SPTY2D1, PPP1R15B, AC069282.6, SEC24A, PPTC7, KPNA3, FAM91A1, BMPR2
